Organism: Pseudomonas aeruginosa PAO1
Source: Gene Ontology annotations
Aspect: molecular function
Evidence codes: IEA electronic annotation

Genes annotated directly (1):
- cobN: enables, IEA

GO term: cobaltochelatase activity
Catalysis of the reaction: ATP + Co(2+) + H2O + hydrogenobyrinate a,c-diamide = ADP + cob(II)yrinate a,c diamide + 4 H+ + phosphate.
Identifier: GO:0051116
Synonyms: hydrogenobyrinic acid a,c-diamide cobaltochelatase activity
Parent terms: is a ligase activity, forming nitrogen-metal bonds, forming coordination complexes
